microRNA set: regulation of macrophage activation (GO:0043030)
Species: Mus musculus
Database: miEAA, GO Annotations indirect mature

microRNAs (32):
mmu-miR-129-1-3p, mmu-miR-129-2-3p, mmu-miR-136-5p, mmu-miR-155-5p, mmu-miR-17-5p, mmu-miR-181a-5p, mmu-miR-1896, mmu-miR-21a-3p, mmu-miR-223-3p, mmu-miR-28b, mmu-miR-28c, mmu-miR-3064-5p, mmu-miR-3084-3p, mmu-miR-3085-3p, mmu-miR-3110-3p, mmu-miR-3110-5p, mmu-miR-324-3p, mmu-miR-340-5p, mmu-miR-3470a, mmu-miR-466f-3p, mmu-miR-466q, mmu-miR-467f, mmu-miR-488-5p, mmu-miR-509-5p, mmu-miR-5101,
mmu-miR-5133, mmu-miR-669b-5p, mmu-miR-669c-3p, mmu-miR-758-3p, mmu-miR-7a-1-3p, mmu-miR-7a-2-3p, mmu-miR-9-5p
